Organism: Danio rerio
Source: FishEnrichr library Phenotype GeneRIF Predicted zscore
Set type: genes predicted for the term from their co-expression with genes already linked to it

Genes (72):
- fgf5 (fibroblast growth factor 5)
- irx1b (iroquois homeobox 1b)
- nr5a1a (nuclear receptor subfamily 5, group A, member 1a)
- lurap1 (leucine rich adaptor protein 1)
- gdnfa (glial cell derived neurotrophic factor a)
- cyp21a2 (cytochrome P450 family 21 subfamily A member 2)
- zic3 (zic family member 3 heterotaxy 1 (odd-paired homolog, Drosophila))
- gpr151 (G protein-coupled receptor 151)
- tafazzin (tafazzin, phospholipid-lysophospholipid transacylase)
- msi2b (musashi RNA-binding protein 2b)
- tnni1a (troponin I type 1a (skeletal, slow))
- lhx9 (LIM homeobox 9)
- cdx1b (caudal type homeobox 1 b)
- npas4l (neuronal PAS domain protein 4 like)
- ldb2a (LIM domain binding 2a)
- draxina (dorsal inhibitory axon guidance protein a)
- slit2 (slit homolog 2 (Drosophila))
- tgfbi (transforming growth factor, beta-induced)
- mtf1 (metal-regulatory transcription factor 1)
- sema6a (sema domain, transmembrane domain (TM), and cytoplasmic domain, (semaphorin) 6A)
- aicda (activation induced cytidine deaminase)
- lgr4 (leucine rich repeat containing G protein-coupled receptor 4)
- fgf1a (fibroblast growth factor 1a)
- mul2 (mitochondrial E3 ubiquitin protein ligase 2)
- clcn2b (chloride voltage-gated channel 2b)
- p2rx3a (purinergic receptor P2X, ligand-gated ion channel, 3a)
- hsp90aa1.2 (heat shock protein 90 alpha family class A member 1, tandem duplicate 2)
- kctd12.1 (potassium channel tetramerization domain containing 12, tandem duplicate 1)
- emx3 (empty spiracles homeobox 3)
- nsfa (N-ethylmaleimide-sensitive factor a)
- otx1 (orthodenticle homeobox 1)
- nphs1 (NPHS1 adhesion molecule, nephrin)
- sim1a (SIM bHLH transcription factor 1a)
- celf2 (cugbp, Elav-like family member 2)
- egfra (epidermal growth factor receptor a (erythroblastic leukemia viral (v-erb-b) oncogene homolog, avian))
- clstn1 (calsyntenin 1)
- kcnip3b (potassium voltage-gated channel interacting protein 3b)
- ndr2 (nodal-related 2)
- ghsra (growth hormone secretagogue receptor a)
- pth4 (parathyroid hormone 4)
- scube1 (signal peptide, CUB domain, EGF-like 1)
- fgf23 (fibroblast growth factor 23)
- hsp70.3 (heat shock cognate 70-kd protein, tandem duplicate 3)
- sox6 (SRY-box transcription factor 6)
- rxfp1 (relaxin family peptide receptor 1)
- nsmfb (NMDA receptor synaptonuclear signaling and neuronal migration factor b)
- kif1b (kinesin family member 1B)
- fgfrl1b (fibroblast growth factor receptor like 1b)
- sox17 (SRY-box transcription factor 17)
- adora2aa (adenosine A2a receptor a)
- smad7 (SMAD family member 7)
- mef2cb (myocyte enhancer factor 2cb)
- tgfb1a (transforming growth factor, beta 1a)
- nr4a3 (nuclear receptor subfamily 4, group A, member 3)
- lef1 (lymphoid enhancer binding factor 1)
- tcf7l2 (transcription factor 7 like 2)
- adarb1a (adenosine deaminase RNA specific B1a)
- pcdh15a (protocadherin-related 15a)
- abrab (actin binding Rho activating protein b)
- gcgrb (glucagon receptor b)
- zic1 (zic family member 1 (odd-paired homolog, Drosophila))
- npas4a (neuronal PAS domain protein 4a)
- lmx1bb (LIM homeobox transcription factor 1, beta b)
- spred2b (sprouty related EVH1 domain containing 2b)
- ifng1r (interferon gamma related)
- zdhhc16a (zDHHC palmitoyltransferase 16a)
- olfm1b (olfactomedin 1b)
- slit1a (slit homolog 1a (Drosophila))
- smad9 (SMAD family member 9)
- zic2a (zic family member 2 (odd-paired homolog, Drosophila), a)
- opn4xb (opsin 4xb)
- avpr1ab (arginine vasopressin receptor 1Ab)

Gene set: cranial nerve I
